Organism: Homo sapiens
Source: ChEA3 tissue library, heart
Content: genes co-expressed with the factor in samples of this tissue

Co-expressed genes (300):
DUSP22, CAND2, JPH2, CES2, RILPL1, PGM5, CD4, SEMA4D, CASKIN2, ALKBH5, THRA, FBXW4, AMIGO1, IQSEC1, IDH2, CLUH, RILP, RDH13, TLE2, EEF1A2, GNA15, DENND4B, TRAPPC9, ZNF853, CKM,
COX10, MEF2D, FXN, PPIF, MAFB, PROB1, UBE2D4, DCAF8, SDHA, ACSS2, COQ8A, PHF2, FOXO4, ANKRD9, C3orf18, MDH2, PGM1, CYC1, ACOT2, ITGB4, AQP1, MMRN2, DUSP3, PANK4, RAB6B,
GPR157, SPG7, REPIN1, ILRUN, PPP1R3F, CCDC69, GUCD1, LRRC20, ARHGEF10L, RPRD1B, ARHGAP27, HSPB8, CRY2, B4GAT1, INPP5J, PTGES2, ZNF768, ATP1B1, TNIP1, LRRC25, HVCN1, SLC20A2, ACO2, ST3GAL3, STYXL2,
STBD1, TRAK1, EEFSEC, MADD, TOM1, BCL7B, OBSCN, GYPC, POMGNT2, KCNJ11, CS, CNNM4, MARCHF2, ATP5F1B, PTP4A3, ZCCHC24, KCNQ4, GAS7, EIF2B5, ACKR1, NDUFS2, MTFR1L, FAM110D, WFS1, CYTH1,
HADHA, PPP1R13L, GOT1, AKAP1, IRF5, TPD52L1, EPN2, HSPB7, ZER1, AP3S2, USP2, MED9, SPEG, SLC48A1, FEM1A, TMEM201, ESAM, SIRT2, ASB13, ALPK3, ATPAF1, ASB2, RPS6KL1, ARMH3, CTSH,
MOCS1, FHIT, PARVB, PNPLA2, TTYH2, RSAD1, MRPS18B, ATP1A3, SNN, ADRB1, LRIG1, SYNDIG1, USF2, MAL, CHDH, SYPL2, FBXW5, BSG, URGCP, ENDOG, TRIM69, RP5-1187M17.10, UBXN10, MINDY1, C1orf115,
MAF1, FIZ1, SIRT3, TPPP, PDHA1, CFP, MAPK4, UBE2QL1, PRKACA, ATP1A2, DNAJC11, ZNF385A, MFN2, ALAS1, TMEM127, BCKDHA, DMAC2, PLPBP, TOMM40L, KIF1C, BCL2L13, GYS1, FOXJ2, TFEB, OGDH,
SRL, TMEM143, TSPAN18, SMG5, ASB8, GSN, LTBP4, CIPC, NEIL2, YY1AP1, ADSS1, PDZRN3, DAB2IP, TRUB2, CRAT, ARPIN-AP3S2, ST3GAL1, NUDT16, CPT1B, SLC25A4, BAG1, PPP1R1A, IL2RG, ELAC2, C6orf136,
MACROD1, AQP3, CLYBL, MRPL38, SYT7, ZNF865, PDK2, SEMA3B, DYNLL2, ESRRB, MYO18A, TSPAN7, FARS2, NFE2L1, FLOT1, ZBTB47, APCDD1, NFS1, DBNDD2, NINJ1, ANGEL1, NOP9, KCNJ12, C1orf21, KLHL30,
RRAGD, ATP5F1A, EXOC3, P2RY2, ZHX2, TSHZ1, CASZ1, MSI2, ADPRH, LAPTM5, DTNBP1, NDUFS8, TSPYL5, NRTN, SATB1, LURAP1, SRF, NDUFB10, PTGDS, FNDC5, TMEM109, NDUFA10, ALDH3A2, SCARF1, DELE1,
ARPIN, PRSS36, KCNH2, CKMT2, TLE5, SLC25A11, HSPA12B, MOAP1, CDK18, TRIM54, UBL4A, CCL13, CD74, CHCHD3, CLEC10A, LYNX1, UQCRFS1, HABP4, NTN1, GORASP1, LPCAT3, ANKS1A, RGS9BP, RAD23A, INSYN1,
LONRF2, KANK2, EPS15L1, ASAP3, TOB2, GOT2, BCL2, PLIN4, RGMA, RERG, SH2D3C, TBC1D25, SGCA, PACS2, MLX, LCP2, SELENOW, ASB12, NCAM1, ECH1, CBX7, MRPL34, IPO13, PREB, RASIP1

Transcription factor: ZBTB7C (zinc finger and BTB domain containing 7C)
